Organism: Mus musculus
Source: TFLink, small-scale evidence

Targets (1):
- Myf5 (myogenic factor 5): inferred by curator [TRRUST]; PMID 20368965, 29087512

Transcription factor: Dmrt2 (doublesex and mab-3 related transcription factor 2)
